Organism: Caenorhabditis elegans
Source: WormEnrichr library Coexpression Predicted GO Biological Process 2018
Set type: genes predicted for the term from their co-expression with genes already linked to it

Genes (200):
kars-1, wip-1, hsp-6, vep-1, cye-1, dab-1, npp-14, tsn-1, hsp-4, marc-6, sca-1, ntl-3, coq-8, glna-1, zyg-9, atf-7, ikke-1, gmps-1, cdk-12, ced-3, nurf-1, nprt-1, acl-8, gck-3, C01F1.6,
cogc-1, gon-2, snf-6, gpa-16, rab-11.1, ego-2, T04A8.7, psme-4, rsks-1, vps-11, cgh-1, csr-1, ccct-1, hpo-29, aars-2, cebp-1, erm-1, atx-2, zyg-8, pde-2, cdc-48.1, sqd-1, sti-1, skih-2, cra-1,
F44E7.4, rde-12, ears-1, gly-3, pod-2, fzr-1, elli-1, mrp-7, letm-1, dhhc-7, hip-1, hrde-1, mtm-3, gap-3, klf-1, cand-1, pgm-1, taf-6.2, vps-35, tsg-101, hsp-90, fln-1, pph-5, gld-1, Y41D4A.4,
npp-9, par-3, vacl-14, dagl-2, par-4, prmt-5, mrp-4, uso-1, sel-11, T09F3.2, ntl-4, hsp-60, xpd-1, gfat-1, Y59C2A.2, cept-2, copd-1, lip-1, clh-5, nhl-2, pad-1, erfa-3, epg-3, haf-2, gld-4,
bre-3, rle-1, cyld-1, rabx-5, emb-8, pifk-1A, cnt-1, acly-2, pmr-1, lin-45, ZK858.6, skn-1, sec-16A.1, vps-54, vbh-1, lin-36, hsp-1, ima-3, rme-1, dhhc-8, laf-1, unc-60, ppw-1, hipr-1, cdc-37,
fkb-6, pitr-1, npp-7, imb-3, rps-4, let-711, egl-4, xpo-3, men-1, pcf-11, copb-2, ttc-7, cpb-1, rnp-8, tbc-14, copg-1, pek-1, vab-1, luc-7L3, par-1, prg-1, slfl-5, sqv-5, lat-1, nxf-1,
max-2, rpn-1, lin-41, cct-4, rme-8, sec-31, alx-1, tars-1, copa-1, sut-2, pygl-1, efa-6, cul-3, hpo-11, ipla-1, spe-39, uba-1, hecd-1, rfgp-2, spk-1, unc-116, cdc-48.2, eelo-2, dnj-13, elo-3,
mnk-1, chc-1, tbc-20, cars-1, eat-6, cls-2, agef-1, Y54E2A.4, nos-3, egl-45, wars-1, mars-1, cmtr-1, farl-11, tat-5, dyci-1, hsp-16.41, gla-3, R06F6.8, Y57A10A.31, tat-3, pigk-1, sec-23, copb-1, trpp-8

Gene set: cellular response to heat (GO:0034605)
